negative regulation of cAMP/PKA signal transduction
Homo sapiens, Gene Ontology annotations

Any process that stops, prevents or reduces the frequency, rate or extent of cAMP/PKA signal transduction.

Identifier: GO:0141162
Synonyms: negative regulation of cAMP/PKA signaling
Parent terms: is a regulation of cAMP/PKA signal transduction; is a negative regulation of intracellular signal transduction
Regulates: negatively regulates cAMP/PKA signal transduction
Aspect: biological process
Evidence codes: IBA biological aspect of ancestor; IDA direct assay; IEA electronic annotation; IMP mutant phenotype

Genes annotated directly (10):
- LPAR1 (lysophosphatidic acid receptor 1): involved in, IEA
- PDE3A (phosphodiesterase 3A): involved in, IBA; IEA
- PKIA (cAMP-dependent protein kinase inhibitor alpha): involved in, IDA (has input PRKACA) PMID:21812984
- PRKAR1A (protein kinase cAMP-dependent type I regulatory subunit alpha): involved in, IDA (has input PRKACA) PMID:21812984; IEA
- PRKAR1B (protein kinase cAMP-dependent type I regulatory subunit beta): involved in, IDA (has input PRKACA) PMID:21812984; IEA
- PRKAR2A (protein kinase cAMP-dependent type II regulatory subunit alpha): involved in, IDA (has input PRKACA) PMID:21812984; IEA
- PRKAR2B (protein kinase cAMP-dependent type II regulatory subunit beta): involved in, IDA (has input PRKACA) PMID:21812984; IEA
- RAB13 (RAB13, member RAS oncogene family): involved in, IMP PMID:15096524
- RBM12 (RNA binding motif protein 12): involved in, IMP PMID:37543364
- STK25 (serine/threonine kinase 25): involved in, IDA PMID:35977512

Genes annotated directly: involved in, IBA (20):
PDE10A, PDE11A, PDE1A, PDE1B, PDE1C, PDE2A, PDE3B, PDE4A, PDE4B, PDE4C, PDE4D, PDE5A, PDE6A, PDE6B, PDE6C, PDE7A, PDE7B, PDE8A, PDE8B, PDE9A
